Cell type: Myofibroblast, Blood, Esophageal Squamous Cell Carcinoma
Species: Homo sapiens
Database: CellMarker 2.0
Cell Ontology: CL:0000186
Papers: Integrated single-cell transcriptome analysis reveals heterogeneity of esophageal squamous cell carcinoma microenvironment. Nature communications 2021 (PMID 34921160)
Tissue: Blood
Condition: Esophageal Squamous Cell Carcinoma

Marker genes (2):
- CST1 (cystatin SN): experiment (PMID 34921160)
- αSMA: experiment (PMID 34921160)
